Fetal Hypoxia
Rattus norvegicus, Rat Genome Database disease ontology annotations

Deficient oxygenation of FETAL BLOOD.

Identifier: DOID:9007877
Synonyms: fetal anoxia
Parent terms: is a Fetal Diseases; is a Hypoxia
Evidence codes: IDA direct assay; IEP expression pattern

Genes annotated directly (7):
- Nos1 (nitric oxide synthase 1): IEP PMID:17310378
- Egr1 (early growth response 1): IDA PMID:23427086
- Crh (corticotropin releasing hormone): IEP PMID:19409200
- Mmp1 (matrix metallopeptidase 1): IEP PMID:21856922
- Crhr1 (corticotropin releasing hormone receptor 1): IEP PMID:19409200
- Crhr2 (corticotropin releasing hormone receptor 2): IEP PMID:19409200
- Mmp13 (matrix metallopeptidase 13): IEP PMID:21856922
